Organism: Homo sapiens
Source: GenCC gene-disease validity submissions

Genes (1):
- PEX13 (peroxisomal biogenesis factor 13): strong (autosomal recessive, Labcorp Genetics (formerly Invitae)) PMID:10332040 PMID:20301621; definitive (autosomal recessive, G2P)

Disease: peroxisome biogenesis disorder 11A (Zellweger)
Identifier: MONDO:0013949
